GO term: mitogen-activated protein kinase kinase binding
Species: Drosophila melanogaster
Database: Gene Ontology annotations
Description: Binding to a mitogen-activated protein kinase kinase, a protein that can phosphorylate a MAP kinase.
Identifier: GO:0031434
Synonyms: MAPKK binding
Parent terms: is a protein kinase binding
Aspect: molecular function
Evidence codes: IBA biological aspect of ancestor; IPI physical interaction

Genes annotated directly (2):
- Mekk1 (Mekk1): enables, IPI with lic PMID:11574474
- trbl (tribbles): enables, IBA
